Organism: Homo sapiens
Source: Enrichr library ARCHS4 TFs Coexp
Set type: genes whose expression correlates most with the named gene across public RNA-seq samples
Resource: http://amp.pharm.mssm.edu/archs4

Genes (298):
RCOR2, FKBP10, MYL9, ANO6, KDM1A, LZTS2, C14orf132, SUPT7L, KIRREL1, SLC6A2, FEV, ARHGEF25, SLC18A3, PGM5, RHOQ, RTL1, MFAP4, KIF26A, HOXD3, GAL, TMPRSS15, GNAS, DUXAP9, RP11-496I2.5, SCARF2,
PKP2, NBAS, RPS7, DCHS1, KIF26B, C1QTNF1, CDC42EP3, SELENON, LTBP1, HAND1, ENPP3, MEIS2, ZNF629, CDH24, SMAD6, RPS6KA2, MXRA7, HRC, LRRC10, LAMC1, PRRT4, SLIT3, MYL7, PCDHGA7, PRCC,
PRKCA, YKT6, TRIOBP, SMYD1, HOXD8, TGM2, MAZ, NKX2-5, DCAF7, ATP2A2, TRIM67, HMX1, RNF150, SLC27A6, DDX42, POPDC1, EXOC7, RBMS3, PTK7, SLC8A1, LA16C-60H5.7, H1-10, ARHGAP36, OBSL1, PRRX1,
GTF2I, CEP44, YBX1, FAM167A, APH1A, DQX1, UNC45B, P3H3, ATP8B2, ASS1, FABP3, PIP5K1A, GATA4, DDR2, POPDC2, SIPA1L2, ANKRD1, VIP, NOMO1, OGDHL, FHL2, CCND1, KLHL13, LAYN, RP11-84A14.6,
LGR5, VGF, PXDN, FAM222A, TBX18, TMEM132A, EMC10, DDX1, SORCS1, CELF3, UNC5C, TH, AL589743.1, ABL1, SHC1, ZNF664, HCN4, EMILIN1, SAMD11, PHOX2B, SYNPO2, FLNC, TBC1D16, H1-0, RTL5,
CBX2, OR2C3, AP1S1, TBX2, ALK, DUXAP8, TTC8, RP11-415I12.2, STAC, MARVELD1, UNC5B, LMOD1, HDLBP, FERMT2, SENP3, SLC4A1AP, LRRN4, CHRNB2, MYL4, MTPN, NFE2L1, CHAT, HSPB7, TMEM100, AMOTL1,
ISLR, MMP2, TWIST1, DUSP4, PPP1R12B, KIF21A, NOMO3, LAMB1, ARVCF, AFAP1, ISOC1, HEG1, TMOD1, NPPA, CNTFR, TEAD1, TPBGL, HDGF, ICA1, MYL3, RGS5, ADAMTS9, RAD23B, INSM2, FOXK2,
PIK3R2, CHD4, NEURL1B, PRCD, PRSS44P, MYH6, TNNI3, FHOD3, HR, GFRA2, NID1, ZNF704, MAB21L1, LBH, ADAM22, NRBP1, LGALS3BP, SCN5A, CHRM2, ALPK2, NEBL, PLXNA4, ADPRHL1, TNNI3K, TCAF1,
COLEC11, PCOLCE, CRACD, SERPINH1, MYOZ2, CACNA1C, DBH, RET, TUB, PRSS12, LAMA2, TBX3, GPS1, ALYREF, ATP2B4, NT5DC2, ADRA2C, PLPPR5, ANTXR1, EML5, MYZAP, MMP15, STRA6, MARCHF11, UBE2Q1,
COL3A1, GJA3, ZBTB12, TSPAN9, PCBP2, TBX5, DBN1, RYR2, UBQLN4, GPRIN1, L1CAM, SETDB1, PPP1R13B, FBXO8, WIZ, PRSS42P, TOMM20, UBAP2L, LRATD1, TBX20, ADGRA2, DOK4, CBX1, RBM20, ATOH8,
PALM2AKAP2, GEM, SYNM, ADGRL2, KCNH2, NTN3, MDK, CHRNA3, POLR3D, TECRL, FSCN1, ZNF853, TLN2, CCT3, ZNF512, MYBPC3, SLC10A4, UBFD1, UBE2H, HGF, PIRT, FAM163A, SLC4A2, SYNPO2L, IGFBPL1,
SHD, NTRK1, COPA, TIMP2, RGS4, PRPH, KANK2, THBS3, PDGFRB, CCAR2, IGSF9B, PLN, LTAP1, AVPR1A, PDAP1, SPEG, SARM1, TLX2, INSRR, TNNT2, ARHGDIA, MYCN, MYOCD

Gene set: HAND2 human tf ARCHS4 coexpression
